# Hyaline inclusion

Organism: Homo sapiens
Source: Enrichr library Jensen COMPARTMENTS
Set type: proteins located in a subcellular compartment
Resource: http://compartments.jensenlab.org/

Genes (47):
ABR AFP ATXN2 ATXN3 BAG3 CD40LG CEACAM5 CKS1B CKS1BP7 CYGB ENO2 FBXO8 FLNA FLNC FTL GFAP HGS HTRA2 KRT13 KRT14 KRT15 KRT16 KRT17 LDB3 LRRK2
MYOT NF2 NOTCH3 NUB1 OPTN PARK7 PMEL PPP1R12A RBM8A RNF19A SERPINA1 SERPINA3 SERPINB5 SLC5A5 SMARCB1 SNCA SNCAIP SOD1 SPAST TFG TP53INP1 ZBTB22
